Haemaphysalis longicornis: curated Gene Ontology annotations
Source: UniProt-GOA
Evidence codes: EXP inferred from experiment; IDA direct assay; ISS sequence or structural similarity

calcium ion binding (molecular function, GO:0005509)
- A01M12 (Longistatin): enables, IDA PMID:23296609; enables, IDA PMID:19968997

lysozyme activity (molecular function, GO:0003796)
- lys (lysozyme): enables, IDA PMID:21771526

molecular function inhibitor activity (molecular function, GO:0140678)
- Q86FP8 (Thrombin inhibitor Madanin domain-containing protein): enables, EXP PMID:23951260
- Q86FP9 (Thrombin inhibitor Madanin domain-containing protein): enables, EXP PMID:28837178

serine-type peptidase activity (molecular function, GO:0008236)
- A01M12: enables, IDA PMID:22206819

extracellular region (cellular component, GO:0005576)
- A01M12: located in, IDA PMID:19968997
- sGDLP (Longicornsin): located in, ISS
- B6ZIW0 (Thrombin inhibitor hemalin): located in, EXP PMID:19061894

modulation of process of another organism (biological process, GO:0035821)
- p27/30 (Troponin I-like protein): involved in, IDA PMID:16631826

venom-mediated fibrinogenolysis (biological process, GO:0044485)
- A01M12: involved in, IDA PMID:21423674

venom-mediated fibrinolysis (biological process, GO:0044484)
- A01M12: involved in, IDA PMID:21925150; involved in, IDA PMID:21423674
